Structure: caudal zone of dorsal telencephalon
Species: Danio rerio
Database: Alliance of Genome Resources curated wild-type expression
Description: Telencephalic nucleus which is the most caudally located part of the dorsal telencephalon and surrounds the central zone of dorsal telencephalon. From Neuroanatomy of the Zebrafish Brain.
Identifier: ZFA:0000181
Synonyms: area dorsalis telencephali, zona posterior; caudal zone of D; Dp; posterior zone of dorsal telencephalic area
Parent terms: is a telencephalic nucleus; part of dorsal telencephalon
Aspect: zebrafish anatomy

Genes expressed here (40):
- adcyap1b (adenylate cyclase activating polypeptide 1b): (Adult, immunohistochemistry) PMID:29535004
- adipor1a (adiponectin receptor 1a): (Adult, RNA in situ) PMID:30843204
- adipor1b (adiponectin receptor 1b): (Adult, RNA in situ) PMID:30843204
- adipor2 (adiponectin receptor 2): (Adult, RNA in situ) PMID:30843204
- adra2a (adrenoceptor alpha 2A): (Adult, immunohistochemistry) PMID:18300261
- anos1a (anosmin 1a): (Adult, RNA in situ) PMID:22472058
- auts2a (activator of transcription and developmental regulator AUTS2 a): (Juvenile:Days 30-44, RNA in situ) PMID:28626003
- auts2b (activator of transcription and developmental regulator AUTS2 b): (Juvenile:Days 30-44, RNA in situ) PMID:28626003
- cyp11a1.1 (cytochrome P450 family 11 subfamily A member 1, tandem duplicate 1): (Adult, RNA in situ) PMID:29486070
- cyp11a1.2 (cytochrome P450 family 11 subfamily A member 1, tandem duplicate 2): (Adult, RNA in situ) PMID:29486070
- cyp11c1 (cytochrome P450, family 11, subfamily C, polypeptide 1): (Adult, RNA in situ) PMID:29486070
- cyp17a1 (cytochrome P450 family 17 subfamily A member 1): (Adult, RNA in situ) PMID:29486070
- cyp17a2 (cytochrome P450, family 17, subfamily A, polypeptide 2): (Adult, RNA in situ) PMID:29486070
- cyp21a2 (cytochrome P450 family 21 subfamily A member 2): (Adult, RNA in situ) PMID:29486070
- dre-mir-153a (microRNA 153a): (Adult, RNA in situ) PMID:17711588
- fdx1 (ferredoxin 1): (Adult, RNA in situ) PMID:29486070
- fdx1b (ferredoxin 1b): (Adult, RNA in situ) PMID:29486070
- fosab (Fos proto-oncogene, AP-1 transcription factor subunit b): (Adult, RNA in situ) PMID:25145867
- gad1b (glutamate decarboxylase 1b): (Adult, RNA in situ) PMID:25145867
- gfap (glial fibrillary acidic protein): (Adult, immunohistochemistry) PMID:18300261
- gfra1b (gdnf family receptor alpha 1b): (Adult, RNA in situ) PMID:20572899
- hrh3 (histamine receptor H3): (Adult, RNA in situ) PMID:32743878
- hsd3b1 (hydroxy-delta-5-steroid dehydrogenase, 3 beta- and steroid delta-isomerase 1): (Adult, RNA in situ) PMID:29486070
- hsd3b2 (hydroxy-delta-5-steroid dehydrogenase, 3 beta- and steroid delta-isomerase 2): (Adult, RNA in situ) PMID:29486070
- id1 (inhibitor of DNA binding 1, HLH protein): (Adult, RNA in situ) PMID:26107416
- id2a (inhibitor of DNA binding 2a): (Adult, RNA in situ) PMID:26107416
- id3 (inhibitor of DNA binding 3): (Adult, RNA in situ) PMID:26107416
- kiss1ra (KISS1 receptor a): (Adult, immunohistochemistry) PMID:31471710
- mchr1b (melanin-concentrating hormone receptor 1b): (Adult, RNA in situ) PMID:19827161
- pcdh19 (protocadherin 19): (Adult, RNA in situ) PMID:25612302
- pou3f3b (POU class 3 homeobox 3b): (Adult, RNA in situ) PMID:25556858
- septin3 (septin 3): (Adult, RNA in situ) PMID:28261064
- septin5a (septin 5a): (Adult, RNA in situ) PMID:28261064
- septin5b (septin 5b): (Adult, RNA in situ) PMID:28261064
- septin8a (septin 8a): (Adult, RNA in situ) PMID:28414113
- septin8b (septin 8b): (Adult, RNA in situ) PMID:28414113
- slc17a6a (solute carrier family 17 member 6a): (Adult, RNA in situ) PMID:25145867
- slco1c1 (solute carrier organic anion transporter family, member 1C1): (Adult, RNA in situ) PMID:31797746
- zbtb18 (zinc finger and BTB domain containing 18): (Adult, RNA in situ) PMID:26107416; (Adult, RNA in situ) PMID:25556858
- znf536 (zinc finger protein 536): (Adult, RNA in situ) PMID:38331943
